# negative regulation of lipoprotein lipid oxidation

Organism: Mus musculus
Source: Gene Ontology annotations
Aspect: biological process
Evidence codes: IEA electronic annotation; IMP mutant phenotype; ISO sequence orthology

Any process that decreases the rate, frequency or extent of lipoprotein lipid oxidation. Lipoprotein lipid oxidation is the modification of a lipoprotein by oxidation of the lipid group.

Genes annotated directly (1):
- Apod (apolipoprotein D): involved in, IMP (happens during response to reactive oxygen species) PMID:18419796; IEA; ISO

Identifier: GO:0060588
Parent terms: is a negative regulation of lipoprotein oxidation; is a negative regulation of lipid metabolic process; is a regulation of lipoprotein lipid oxidation
Regulates: negatively regulates lipoprotein lipid oxidation
